Organism: Homo sapiens
Source: Enrichr library GTEx Tissues V8 2023
Set type: genes expressed above or below average in a tissue or tissue sample
Resource: https://gtexportal.org/home/

Up-regulated or higher (100):
- FCMR (Fc mu receptor)
- GPR82 (G protein-coupled receptor 82)
- ATOH1 (atonal bHLH transcription factor 1)
- IRF8 (interferon regulatory factor 8)
- ATP2A3 (ATPase sarcoplasmic/endoplasmic reticulum Ca2+ transporting 3)
- CCL25 (C-C motif chemokine ligand 25)
- SIGLEC6 (sialic acid binding Ig like lectin 6)
- MADCAM1 (mucosal vascular addressin cell adhesion molecule 1)
- FABP2 (fatty acid binding protein 2)
- MALRD1 (MAM and LDL receptor class A domain containing 1)
- ESPNL (espin like)
- SPINK4 (serine peptidase inhibitor Kazal type 4)
- BANK1 (B cell scaffold protein with ankyrin repeats 1)
- KLHL6 (kelch like family member 6)
- OLFM4 (olfactomedin 4)
- BLK (BLK proto-oncogene, Src family tyrosine kinase)
- VPREB3 (V-set pre-B cell surrogate light chain 3)
- ITLN2 (intelectin 2)
- FCRL4 (Fc receptor like 4)
- UGT1A5 (UDP glucuronosyltransferase family 1 member A5)
- RETNLB (resistin like beta)
- P2RX5 (purinergic receptor P2X 5)
- SCML4 (Scm polycomb group protein like 4)
- IL24 (interleukin 24)
- MUC3A (mucin 3A, cell surface associated)
- DERL3 (derlin 3)
- DMBT1 (deleted in malignant brain tumors 1)
- AIM2 (absent in melanoma 2)
- ALPI (alkaline phosphatase, intestinal)
- GPR152 (G protein-coupled receptor 152)
- TMEM253 (transmembrane protein 253)
- NOS2 (nitric oxide synthase 2)
- DPEP1 (dipeptidase 1)
- EPHB2 (EPH receptor B2)
- CCR9 (C-C motif chemokine receptor 9)
- NEUROG3 (neurogenin 3)
- BMF (Bcl2 modifying factor)
- FCRL1 (Fc receptor like 1)
- MYO7B (myosin VIIB)
- CLDN2 (claudin 2)
- IL17REL (interleukin 17 receptor E like)
- LGALS2 (galectin 2)
- VIL1 (villin 1)
- ZNF107 (zinc finger protein 107)
- GPX2 (glutathione peroxidase 2)
- CLCA1 (chloride channel accessory 1)
- CD19 (CD19 molecule)
- PRAP1 (proline rich acidic protein 1)
- OR13A1 (olfactory receptor family 13 subfamily A member 1)
- XPNPEP2 (X-prolyl aminopeptidase 2)
- ADGRG7 (adhesion G protein-coupled receptor G7)
- REG4 (regenerating family member 4)
- HKDC1 (hexokinase domain containing 1)
- KCNJ13 (potassium inwardly rectifying channel subfamily J member 13)
- PARP15 (poly(ADP-ribose) polymerase family member 15)
- MUC2 (mucin 2, oligomeric mucus/gel-forming)
- MYRFL (myelin regulatory factor like)
- ADAMDEC1 (ADAM like decysin 1)
- C17orf78 (chromosome 17 open reading frame 78)
- SLC28A2 (solute carrier family 28 member 2)
- NLRP6 (NLR family pyrin domain containing 6)
- HNF4G (hepatocyte nuclear factor 4 gamma)
- IL2RA (interleukin 2 receptor subunit alpha)
- MUC17 (mucin 17, cell surface associated)
- CHST5 (carbohydrate sulfotransferase 5)
- CD1D (CD1d molecule)
- CTLA4 (cytotoxic T-lymphocyte associated protein 4)
- FAM177B (family with sequence similarity 177 member B)
- IL7R (interleukin 7 receptor)
- ZNF80 (zinc finger protein 80)
- CXCR5 (C-X-C motif chemokine receptor 5)
- CCR6 (C-C motif chemokine receptor 6)
- APOBEC1 (apolipoprotein B mRNA editing enzyme catalytic subunit 1)
- TM6SF2 (transmembrane 6 superfamily member 2)
- DEFA6 (defensin alpha 6)
- FCRL2 (Fc receptor like 2)
- FCRL3 (Fc receptor like 3)
- CNR2 (cannabinoid receptor 2)
- MRGPRX4 (MAS related GPR family member X4)
- HLA-DOB (major histocompatibility complex, class II, DO beta)
- GUCY2C (guanylate cyclase 2C)
- TNFRSF13C (TNF receptor superfamily member 13C)
- DEFA5 (defensin alpha 5)
- TM4SF20 (transmembrane 4 L six family member 20)
- GPR171 (G protein-coupled receptor 171)
- SI (sucrase-isomaltase)
- PLCB3 (phospholipase C beta 3)
- TP53INP1 (tumor protein p53 inducible nuclear protein 1)
- NLRC3 (NLR family CARD domain containing 3)
- TRPM5 (transient receptor potential cation channel subfamily M member 5)
- ADAM28 (ADAM metallopeptidase domain 28)
- CD1C (CD1c molecule)
- CEACAM18 (CEA cell adhesion molecule 18)
- SLC25A53 (solute carrier family 25 member 53)
- ZNF831 (zinc finger protein 831)
- CLDN15 (claudin 15)
- ANXA13 (annexin A13)
- ZC3H12D (zinc finger CCCH-type containing 12D)
- BAIAP2L2 (BAR/IMD domain containing adaptor protein 2 like 2)
- IL2 (interleukin 2)

Gene list: Small Intestine - Terminal Ileum Female 40-49
